# tnf-alpha

Organism: Homo sapiens
Source: Harmonizome dataset Phosphosite Textmining Biological Term Annotations
Set type: biological term
Association: protein-biological term associations by occurrence of biological term in abstracts of publications describing phosphosite on protein
Measurement: association by text-mining

Genes (89):
ADAM17, AKT1, ARHGEF2, ATF2, BAD, BCL2, BLVRA, BTK, CDK5, CHUK, CREB1, CTNNB1, DAXX, DDX5, DOK1, EEF2, EEF2K, EIF2S1, EIF4EBP1, EIF4G1, ETS2, EZH2, FOS, FOXP3, GSK3A,
GSK3B, H3C1, HNRNPA0, HSPB1, IKBKB, IKBKG, IP6K2, IRAK1, IRAK1BP1, IRS1, JUN, LAT, LAT2, LCP1, LCP2, LRP6, MAP2K3, MAP3K14, MAP3K7, MAP3K8, MAPK1, MAPK14, MAPK3, MAPK8, MAPKAPK2,
MTOR, NCF1, NCOA3, NFKB1, NFKBIA, NKX3-1, NOS3, NR3C1, PAK1, PDPK1, PLCG1, PRKCZ, PSEN1, PTK2, PTK2B, PXN, RAF1, RELA, RGS7, RPLP1, RPLP2, RPS6, RPS6KA1, RPS6KA3, RPS6KA5,
RPS6KB1, SIRPA, SRSF10, STAT1, STAT3, SYK, TAB1, TNFRSF1A, TP53, TRAF2, TSC2, VIM, WASL, ZFP36
